# Hantavirus Infections

Organism: Homo sapiens
Source: Enrichr library DisGeNET
Set type: genes associated with a disease
Resource: https://www.disgenet.org

Genes (54):
- AP3D1 (adaptor related protein complex 3 subunit delta 1)
- VPS33A (VPS33A core subunit of CORVET and HOPS complexes)
- TNF (tumor necrosis factor)
- PLF (Pulmonary function)
- PRDX5 (peroxiredoxin 5)
- HPS3 (HPS3 biogenesis of lysosomal organelles complex 2 subunit 1)
- CXCL10 (C-X-C motif chemokine ligand 10)
- IL6 (interleukin 6)
- BLOC1S6 (biogenesis of lysosomal organelles complex 1 subunit 6)
- F2R (coagulation factor II thrombin receptor)
- IL4 (interleukin 4)
- HLA-DRB1 (major histocompatibility complex, class II, DR beta 1)
- PWAR4 (Prader Willi/Angelman region RNA 4)
- LGALS3 (galectin 3)
- DAXX (death domain associated protein)
- RUNX1 (RUNX family transcription factor 1)
- CAV3 (caveolin 3)
- DTNBP1 (dystrobrevin binding protein 1)
- TFF1 (trefoil factor 1)
- WNK1 (WNK lysine deficient protein kinase 1)
- HPS1 (HPS1 biogenesis of lysosomal organelles complex 3 subunit 1)
- GORASP1 (golgi reassembly stacking protein 1)
- KDR (kinase insert domain receptor)
- CD63 (CD63 molecule)
- MREG (melanoregulin)
- BLOC1S3 (biogenesis of lysosomal organelles complex 1 subunit 3)
- PDLIM7 (PDZ and LIM domain 7)
- IL2 (interleukin 2)
- HPS4 (HPS4 biogenesis of lysosomal organelles complex 3 subunit 2)
- TYR (tyrosinase)
- SH2D1A (SH2 domain containing 1A)
- PTGDR2 (prostaglandin D2 receptor 2)
- P2RY12 (purinergic receptor P2Y12)
- NOS3 (nitric oxide synthase 3)
- LAMP1 (lysosome associated membrane protein 1)
- IL10 (interleukin 10)
- SLC35D3 (solute carrier family 35 member D3)
- SYT1 (synaptotagmin 1)
- F2RL3 (F2R like thrombin or trypsin receptor 3)
- HPS6 (HPS6 biogenesis of lysosomal organelles complex 2 subunit 3)
- CCR5 (C-C motif chemokine receptor 5)
- CHI3L1 (chitinase 3 like 1)
- PAWR (pro-apoptotic WT1 regulator)
- IFNG (interferon gamma)
- ATF5 (activating transcription factor 5)
- HPS5 (HPS5 biogenesis of lysosomal organelles complex 2 subunit 2)
- MIP (major intrinsic protein of lens fiber)
- AP3B1 (adaptor related protein complex 3 subunit beta 1)
- SLC24A5 (solute carrier family 24 member 5)
- KNG1 (kininogen 1)
- VEGFA (vascular endothelial growth factor A)
- APCS (amyloid P component, serum)
- HSPB3 (heat shock protein family B (small) member 3)
- RELA (RELA proto-oncogene, NF-kB subunit)
